# Breast_Lee10_25genes

Organism: Homo sapiens
Source: GeneSigDB
Tissue: Breast
Study organism: Human
Platform: affy_U133A
Source paper: PMID 20068086, ST1-21

Supplementary Table 1:The list of 25 biomarkers for training a COXEN gene expression model for Paclitaxel.

Genes (23):
- ANP32B (acidic nuclear phosphoprotein 32 family member B)
- CCND1 (cyclin D1)
- DFFB (DNA fragmentation factor subunit beta)
- DIMT1 (DIM1 rRNA methyltransferase and ribosome maturation factor)
- DUSP3 (dual specificity phosphatase 3)
- FEN1 (flap structure-specific endonuclease 1)
- GNG11 (G protein subunit gamma 11)
- HNRNPR (heterogeneous nuclear ribonucleoprotein R)
- ITGA3 (integrin subunit alpha 3)
- LEPROT (leptin receptor overlapping transcript)
- MAP3K9 (mitogen-activated protein kinase kinase kinase 9)
- MT1F (metallothionein 1F)
- MTHFD2 (methylenetetrahydrofolate dehydrogenase (NADP+ dependent) 2, methenyltetrahydrofolate cyclohydrolase)
- NDST1 (N-deacetylase and N-sulfotransferase 1)
- NUP188 (nucleoporin 188)
- PDZD2 (PDZ domain containing 2)
- PLCB4 (phospholipase C beta 4)
- POLE3 (DNA polymerase epsilon 3, accessory subunit)
- RBM10 (RNA binding motif protein 10)
- RUVBL1 (RuvB like AAA ATPase 1)
- TFDP1 (transcription factor Dp-1)
- UGCG (UDP-glucose ceramide glucosyltransferase)
- WWC1 (WW and C2 domain containing 1)
